Organism: Homo sapiens
Source: Harmonizome dataset DrugBank Drug Targets
Set type: drug
Association: protein-drug associations by manual literature curation
Measurement: association by literature curation

Genes (24):
- LSM6 (LSM6 homolog, U6 small nuclear RNA and mRNA degradation associated)
- ANG (angiogenin)
- GNMT (glycine N-methyltransferase)
- TNFSF13B (TNF superfamily member 13b)
- ITPA (inosine triphosphatase)
- BHMT (betaine--homocysteine S-methyltransferase)
- SRC (SRC proto-oncogene, non-receptor tyrosine kinase)
- IL4I1 (interleukin 4 induced 1)
- MDH2 (malate dehydrogenase 2)
- CPB1 (carboxypeptidase B1)
- SLCO2B1 (solute carrier organic anion transporter family member 2B1)
- CS (citrate synthase)
- MIF (macrophage migration inhibitory factor)
- APRT (adenine phosphoribosyltransferase)
- PLEKHA1 (pleckstrin homology domain containing A1)
- HGS (hepatocyte growth factor-regulated tyrosine kinase substrate)
- RNASE3 (ribonuclease A family member 3)
- RNASE1 (ribonuclease A family member 1, pancreatic)
- UCK2 (uridine-cytidine kinase 2)
- CTDSP1 (CTD small phosphatase 1)
- C8G (complement C8 gamma chain)
- HS3ST3A1 (heparan sulfate-glucosamine 3-sulfotransferase 3A1)
- PDE5A (phosphodiesterase 5A)
- AKR1B1 (aldo-keto reductase family 1 member B)

Gene list: Citric Acid
A tricarboxylic acid that is propane-1,2,3-tricarboxylic acid bearing a hydroxy substituent at position 2. It is an important metabolite in the pathway of all aerobic organisms. (Chemical Entities of Biological Interest Ontology, CHEBI_30769)
Link: http://www.drugbank.ca/drugs/DB04272
